testosterone 6-beta-hydroxylase activity
Bos taurus, Gene Ontology annotations

Catalysis of the reaction: O2 + reduced [NADPH--hemoprotein reductase] + testosterone = 6beta,17beta-dihydroxyandrost-4-en-3-one + H+ + H2O + oxidized [NADPH--hemoprotein reductase].

Identifier: GO:0050649
Synonyms: testosterone 6b-hydroxylase activity
Parent terms: is a steroid hydroxylase activity
Aspect: molecular function
Evidence codes: IBA biological aspect of ancestor

Genes annotated directly (2):
- CYP3A24 (cytochrome P450 family 3 subfamily A member 24): enables, IBA
- CYP3A28 (cytochrome P450 family 3 subfamily A member 28): enables, IBA
